Gene list: Medial geniculate complex, medial part
Species: Mus musculus
Database: Enrichr library Allen Brain Atlas
Set type: genes expressed above or below the brain average in a brain structure
Resource: http://www.brain-map.org/

Up-regulated or higher (301):
Clec14a, Tiam1, Teddm1a, Tanc1, Calcb, Pgm5, Ggps1, Ptpn4, Phgdh, Ube2i, Bok, Gpr12, Shisal1, Clmn, Gtf2h4, Tnf, Ptger3, Angptl2, Hoxb8, Tlr3, Nck1, Ybey, Tcf7l1, Krt79, Thoc1,
C9ORF152, Scube2, Cst8, Dusp12, Vwde, Mical2, Grid2ip, Prmt7, Sorcs2, Spats1, Adamts19, Ift57, Abhd12b, Cog8, Gbp6, Sptlc2, Btbd6, Gpha2, Hdac10, Ctnnd1, Sugt1, Plb1, Lrtm2, Amotl1, Cit,
Rnase9, SLCO1B3, Gabrd, Ugt1a1, Fem1c, Tdrd1, Hoxd9, Plec, Slc35e4, Prdm6, C18ORF21, Ctrc, SLC22A25, Grm1, Phactr4, Mex3d, Rasgrp4, Slc12a8, Pakap, Haus6, Tdrd5, Rab37, Tcf7l2, Ero1b, Cacna1g,
Avpi1, Gip, Tbc1d14, Tnnt1, Wnt5b, Septin10, Cnksr3, Zdhhc22, LHFP, Hes3, Plcb4, Utp11, Tgfbr1, Krt27, Actl9, Gal, Reep4, Myo15a, Fbxl21, Gbx2, Osbpl3, Pllp, Or4k2, Slitrk6, Cacnb2,
ZNF35, Krt16, Ncapg, Lipi, Zfp804a, Atg4a, Sh3d19, Lef1, Gabra4, Fgd6, Tbc1d22a, Irf2, Nme4, Atm, Adamts14, Icos, Tspo2, Fhdc1, Irag1, Lama1, Mri1, Sin3a, Tmem82, Hsf2bp, Kcnc2,
Atad5, Bcl7c, Ddx4, Cavin4, Shisa9, Fryl, Nup37, Sema5b, Gata3, Necab2, Gal3st4, Zdhhc12, Inpp4b, Camsap1, Opn1sw, Arl5c, Slc22a2, Cachd1, Cacna1c, Chdh, Pthlh, Pcdha2, Blm, Pdp1, Klrb1,
Rora, Gpr4, F13b, Sytl3, Gjc1, Sema3f, Nlrp4e, Oprd1, Lrrtm1, Oaz3, Slamf6, Zfhx3, Tafa4, Il1f10, Clec11a, Tbck, Hepacam, Il20rb, Zbtb6, Depdc1b, Phex, Klhl25, Has2, Ghdc, Pms1,
Vangl1, Rgs16, Rab38, Chst11, Cops7b, Rbm6, Rgr, Fam20c, Pkp2, Mrps28, Txk, Ptpn3, Ppard, Amn, Dio2, Adarb2, Wfdc1, Tiprl, Plekhg1, Cd93, Srgap1, Adarb1, Entrep1, Agfg1, Surf6,
Ppm1m, Usp36, Galk2, Gjb3, Emx1, Barx1, Tyrp1, Tpd52l1, Afap1, Socs6, Slc23a2, Rgs8, Tie1, C3ar1, Ppp1r27, Ptger4, Prkcd, Ctla4, C1ORF185, Nell1, Cdk1, Pkdrej, Bpifb3, Otop3, Ccdc136,
Wdr38, Clptm1l, Col24a1, Sgpp1, Rcn3, Aspg, Tmc5, Pou4f3, Tshb, Gdf11, Galr3, Sfmbt2, Xylt2, Rnf19a, Spata4, Ehf, Or52i2, Sipa1l3, Vash2, Slc9a1, Lilra5, Wdr41, Cd8b1, Samd4, Myh4,
Apbb1ip, Il5, Adgrf5, Ramp3, Snupn, Or6s1, Lsamp, Chrna4, Eml3, Gnrh1, Opn3, Il9r, Cbln2, Gdpd5, Syt9, Rims3, Ncf2, Samd5, Reep2, Atp11c, Spock3, Rnase10, Rrad, Rnf138, Il18r1,
Lbr, Adamts15, Edaradd, Fli1, Lrfn3, Cenpp, Tor1b, Rpgr, Zmat4, KIAA1804, Stag3, Ntng1, Vwce, C4ORF51, Mef2a, Slc29a1, Rasa4, Mrgprf, Clic6, Bpifa1, Tnfsf18, Cd300a, Ppp2r5d, Rsrc1, Tspan14,
Mepe

Down-regulated or lower (300):
Abt1, Acp6, Adamtsl2, Adhfe1, Adora3, Adra1a, Akr1b1, Akr1d1, Aldh16a1, Aldh1b1, Alg6, Alkbh3, Alpk2, Alppl2, Anks3, Dao, Ap1ar, Apex2, Arl6, Arpc1a, Asb14, Atg7, Atl2, Avl9, Avpr1a,
B3gat3, B3gnt7, Bean1, Birc5, Boc, Bpi, Brca2, Bsdc1, Btf3l4, Btk, Bysl, C12ORF60, C15ORF27, C16ORF54, C20ORF96, C4ORF46, Casc3, Catsper3, Ccdc122, Ccdc83, Ccdc86, Ccdc97, Ccl4, Cd180, Cd209a,
Cd300lf, Cd3g, Cdc73, Ceacam19, Cep55, Cep68, Cetn3, Cfap100, Chaf1b, Cideb, Clps, Cnn1, Col6a6, Cox4i2, Crybg2, Ctdp1, Cul4b, CXORF23, Cyb561d2, Cyb5rl, Dand5, Dars2, Dennd2c, Depdc7, Dio1,
Dip2c, Dnaja4, Dram1, Drc11, Dusp4, Ebi3, Ebna1bp2, Ebpl, Edem1, Efhc2, Eid2b, Elf3, Emilin3, Ephx1, Ern1, Etfdh, Exoc5, Fam76a, Fam81b, Fam8a1, Fcf1, Fcho2, Fdft1, Fhad1, Fmnl3,
Fscn3, Fsd2, Fst, Fut4, Galnt2, Gemin5, Gfra3, Gimap4, Gnai3, Golga5, Gpx1, Greb1l, Grem1, Gucy1b1, H2ac15, Hacd1, Hacl1, Hck, Hmbs, Hmgxb3, Hoxb1, Hoxb6, Hpcal1, Hpf1, Hsd17b14,
Hsf2, Hspa13, Ifit1, Igf1, Ints12, Irf8, Itfg2, Itga10, Itpkc, Jam2, Katnal2, Kctd20, Kdm5d, Kdm6a, Klkb1, Krt73, Krt75, Krtcap2, Lep, Lin7c, Liph, Lmln, Lrrc46, Lrrc8d, Lsm10,
Lsm3, Mageb5, Maob, Map3k8, Mars2, Med18, Mettl4, Mier2, Mgat2, Morn1, Mospd2, Mphosph10, Mrgprx3-ps, Mrpl24, Mrpl50, Mrps23, Msi1, Msl3, Myl1, Myof, Nagk, Nanos2, Ndufa7, Nfkb2, Noxo1,
Npb, Npr3, Nubp2, Nup210, Odad3, Or1d2, Or4n5, Or51i2, P2ry14, Pak1ip1, Pak6, Panx1, Pcnp, Pdcd6, Pde6h, Pdia4, Pigf, Pgr, Pik3c2a, Pilrb1, Plaat1, Plbd2, Plekha3, Plekhf2, Pmepa1,
Ppih, Prkca, Prok2, Psmb4, Psmb6, Psmd8, Ptger1, Ptgr1, Qtgal, Rab20, Rab39b, Ralb, Rasa2, Rbpms2, Rcor2, Rev3l, Rfxank, Rhbdf1, Rhbdl3, Rida, Ripk3, Rnf186, Rnf19b, Rnf41, Rpap1,
Rpl30, Rpl35, Rpl3l, Rtn4ip1, Scgb3a2, Sec16a, Selp, Serpina5, Sh3pxd2a, Rfc1, Slc33a1, Slc38a7, Slc61a1, Slc67a2, Slc7a1, Slc7a5, Snn, Snrnp35, Sp8, Spata7, Specc1l, Spef1, Srd5a3, Ssbp3, Stag2,
Stard3nl, Surf4, Susd4, Syn3, Sync, Taar5, Tada2b, Tas2r138, Tbx21, Tcp11l1, Thumpd2, Tlx2, Tmed3, Tmem185a, Tmem207, Tmem231, TNFRSF10A, Tnpo1, Trim24, Trmt11, Tsn, Tspan15, Txndc12, Tyw3, Uap1l1,
Ube2d3, Ubl5, Ubqln2, Uck1, Uggt2, Utrn, Vdr, Veph1, Vhl, Vrtn, Wdr12, Xirp2, Xkr5, Xkr9, Yars2, Zbtb40, Zcchc3, Zfc3h1, Zfp593, Zfp628, Zfp652, Zfp879, ZNF408, ZNF799, Zw10
